# arylformamidase activity

Organism: Gallus gallus
Source: Gene Ontology annotations
Aspect: molecular function
Evidence codes: IEA electronic annotation

Catalysis of the reaction: N-formyl-L-kynurenine + H2O = formate + L-kynurenine.

Genes annotated directly (1):
- AFMID (arylformamidase): enables, IEA

Identifier: GO:0004061
Parent terms: is a hydrolase activity, acting on carbon-nitrogen (but not peptide) bonds, in linear amides
